NR2C2 (Homo sapiens): relations recorded in curated interaction databases (part 2 of 2)

NR2C2 interacts with MYH9 (BioGRID) [PMID 30463901]; MYL4 (BioGRID) [PMID 30463901]; MYL6 (BioGRID) [PMID 30463901]; NAA10 (BioGRID) [PMID 30463901]; NAA40 (BioGRID) [PMID 30463901]; NACA (BioGRID) [PMID 30463901]; NAMPT (BioGRID) [PMID 30463901]; NAP1L1 (BioGRID) [PMID 30463901]; NARS1 (BioGRID) [PMID 30463901]; NASP (BioGRID) [PMID 30463901]; NAT1 (BioGRID) [PMID 30463901]; NAT10 (BioGRID) [PMID 30463901]; NCAPG (BioGRID) [PMID 30463901]; NCAPH (BioGRID) [PMID 30463901]; NCBP1 (BioGRID) [PMID 30463901]; NCBP2 (BioGRID) [PMID 30463901]; NCL (BioGRID) [PMID 30463901]; NCLN (BioGRID) [PMID 30463901]; NCOR1 (BioGRID) [PMID 30463901]; NDUFA10 (BioGRID) [PMID 30463901]; NDUFA13 (BioGRID) [PMID 30463901]; NDUFA4 (BioGRID) [PMID 30463901]; NDUFA5 (BioGRID) [PMID 30463901]; NDUFA9 (BioGRID) [PMID 30463901]; NDUFS1 (BioGRID) [PMID 30463901].
NR2C2 interacts with NDUFS3 (BioGRID) [PMID 30463901]; NDUFS7 (BioGRID) [PMID 30463901]; NECAP2 (BioGRID) [PMID 30463901]; NFIC (IntAct/BioGRID) [PMID 35140242]; NFIX (IntAct/BioGRID) [PMID 35140242]; NFRKB (BioGRID) [PMID 30463901]; NGDN (BioGRID) [PMID 30463901]; NHP2 (BioGRID) [PMID 30463901]; NIFK (BioGRID) [PMID 30463901]; NIP7 (BioGRID) [PMID 30463901]; NIPBL (BioGRID) [PMID 30463901]; NKAP (BioGRID) [PMID 30463901]; NKAPD1 (BioGRID) [PMID 30463901]; NKRF (BioGRID) [PMID 30463901]; NKTR (BioGRID) [PMID 30463901]; NMD3 (BioGRID) [PMID 30463901]; NOB1 (BioGRID) [PMID 30463901]; NOC2L (BioGRID) [PMID 30463901]; NOC3L (BioGRID) [PMID 30463901]; NOC4L (BioGRID) [PMID 30463901]; NOL10 (BioGRID) [PMID 30463901]; NOL11 (BioGRID) [PMID 30463901]; NOL6 (BioGRID) [PMID 30463901]; NOL7 (BioGRID) [PMID 30463901]; NOL9 (BioGRID) [PMID 30463901].
NR2C2 interacts with NOLC1 (BioGRID) [PMID 30463901]; NONO (BioGRID) [PMID 30463901]; NOP10 (BioGRID) [PMID 30463901]; NOP14 (BioGRID) [PMID 30463901]; NOP2 (BioGRID) [PMID 30463901]; NOP56 (BioGRID) [PMID 30463901]; NOP58 (BioGRID) [PMID 30463901]; NOTCH2 (BioGRID) [PMID 30463901]; NPM1 (BioGRID) [PMID 30463901]; NPM3 (BioGRID) [PMID 30463901]; NR2C1 (BioGRID/HPRD) [PMID 12093744, 21670149, 30463901]; NR2C2AP (IntAct/BioGRID/HPRD) [PMID 12486131]; NR2F2 (BioGRID) [PMID 31633027]; NRIP1 (BioGRID) [PMID 30463901]; NSA2 (BioGRID) [PMID 30463901]; NSDHL (BioGRID) [PMID 30463901]; NSF (BioGRID) [PMID 30463901]; NSFL1C (BioGRID) [PMID 30463901]; NSUN2 (BioGRID) [PMID 30463901]; NT5DC2 (BioGRID) [PMID 30463901]; NUBP2 (BioGRID) [PMID 30463901]; NUDC (BioGRID) [PMID 30463901]; NUDT1 (BioGRID) [PMID 30463901]; NUDT16L1 (BioGRID) [PMID 30463901]; NUDT21 (BioGRID) [PMID 30463901].
NR2C2 interacts with NUDT4 (BioGRID) [PMID 30463901]; NUMA1 (BioGRID) [PMID 30463901]; NUP153 (BioGRID) [PMID 30463901]; NUP160 (BioGRID) [PMID 30463901]; NUP205 (BioGRID) [PMID 30463901]; NUP214 (BioGRID) [PMID 30463901]; NUP43 (BioGRID) [PMID 37689310]; NUP85 (BioGRID) [PMID 30463901]; NUP93 (BioGRID) [PMID 30463901]; NUP98 (BioGRID) [PMID 30463901]; NXF1 (BioGRID) [PMID 30463901]; OAT (BioGRID) [PMID 30463901]; OGT (BioGRID) [PMID 30463901]; OPA1 (BioGRID) [PMID 30463901]; ORC2 (BioGRID) [PMID 30463901]; ORC3 (BioGRID) [PMID 30463901]; ORC4 (BioGRID) [PMID 30463901]; OSBPL8 (BioGRID) [PMID 30463901]; OSTC (BioGRID) [PMID 30463901]; OXA1L (BioGRID) [PMID 30463901]; OXSR1 (BioGRID) [PMID 30463901]; P4HA1 (BioGRID) [PMID 30463901]; PA2G4 (BioGRID) [PMID 30463901]; PABPC1 (BioGRID) [PMID 30463901]; PABPC4 (BioGRID) [PMID 30463901].
NR2C2 interacts with PAF1 (BioGRID) [PMID 30463901]; PAFAH1B3 (BioGRID) [PMID 30463901]; PAICS (BioGRID) [PMID 30463901]; PAK1IP1 (BioGRID) [PMID 30463901]; PAK2 (BioGRID) [PMID 30463901]; PARP1 (BioGRID) [PMID 30463901]; PARP2 (BioGRID) [PMID 30463901]; PARVB (BioGRID) [PMID 30463901]; PATL1 (BioGRID) [PMID 30463901]; PATZ1 (IntAct/BioGRID) [PMID 26496610]; PAX2 (IntAct/BioGRID) [PMID 35140242]; PAX6 (IntAct/BioGRID) [PMID 35140242]; PAX7 (IntAct/BioGRID) [PMID 35140242]; PAX8 (IntAct/BioGRID) [PMID 35140242]; PAX9 (IntAct/BioGRID) [PMID 35140242]; PAXBP1 (BioGRID) [PMID 30463901]; PBRM1 (BioGRID) [PMID 30463901]; PC (BioGRID) [PMID 30463901]; PCBP1 (BioGRID) [PMID 30463901]; PCBP2 (BioGRID) [PMID 30463901]; PCCA (BioGRID) [PMID 30463901]; PCCB (BioGRID) [PMID 30463901]; PCID2 (BioGRID) [PMID 30463901]; PCK2 (BioGRID) [PMID 30463901]; PCNA (BioGRID) [PMID 30463901].
NR2C2 interacts with PDCD11 (BioGRID) [PMID 30463901]; PDCD4 (BioGRID) [PMID 30463901]; PDCD6 (BioGRID) [PMID 30463901]; PDCD6IP (BioGRID) [PMID 30463901]; PDHA1 (BioGRID) [PMID 30463901]; PDHB (BioGRID) [PMID 30463901]; PDLIM7 (BioGRID) [PMID 16446357]; PDS5B (BioGRID) [PMID 30463901]; PEBP1 (HPRD) [PMID 11585904]; PELI1 (BioGRID) [PMID 12804775]; PELI2 (BioGRID) [PMID 12804775]; PELO (BioGRID) [PMID 30463901]; PES1 (BioGRID) [PMID 30463901]; PFKL (BioGRID) [PMID 30463901]; PFN1 (BioGRID) [PMID 30463901]; PGAM5 (BioGRID) [PMID 30463901]; PHB1 (BioGRID) [PMID 30463901]; PHB2 (BioGRID) [PMID 30463901]; PHF2 (BioGRID) [PMID 30463901]; PHF5A (BioGRID) [PMID 30463901]; PHF6 (BioGRID) [PMID 30463901]; PHIP (BioGRID) [PMID 30463901]; PIP4K2A (BioGRID) [PMID 30463901]; PIP4K2B (BioGRID) [PMID 30463901]; PIP4K2C (BioGRID) [PMID 30463901].
NR2C2 interacts with PKLR (BioGRID) [PMID 30463901]; PKM (BioGRID) [PMID 30463901]; PLEC (BioGRID) [PMID 30463901]; PLEK2 (BioGRID) [PMID 30463901]; PLK1 (BioGRID) [PMID 30463901]; PLOD1 (BioGRID) [PMID 30463901]; PLRG1 (BioGRID) [PMID 30463901]; PML (BioGRID) [PMID 34795231]; PNN (BioGRID) [PMID 30463901]; PNO1 (BioGRID) [PMID 30463901]; POLD1 (BioGRID) [PMID 30463901]; POLD2 (BioGRID) [PMID 30463901]; POLR1A (BioGRID) [PMID 30463901]; POLR1B (BioGRID) [PMID 30463901]; POLR1C (BioGRID) [PMID 30463901]; POLR1D (BioGRID) [PMID 30463901]; POLR1E (BioGRID) [PMID 30463901, 34079125]; POLR1F (BioGRID) [PMID 30463901]; POLR1G (BioGRID) [PMID 30463901]; POLR1H (BioGRID) [PMID 30463901]; POLR2B (BioGRID) [PMID 30463901]; POLR2E (BioGRID) [PMID 30463901]; POLR2H (BioGRID) [PMID 30463901]; POLR2K (BioGRID) [PMID 30463901]; POLR2L (BioGRID) [PMID 30463901].
NR2C2 interacts with POP1 (BioGRID) [PMID 30463901]; PPA1 (BioGRID) [PMID 30463901]; PPAN (BioGRID) [PMID 30463901]; PPIA (BioGRID) [PMID 30463901]; PPIB (BioGRID) [PMID 30463901]; PPIG (BioGRID) [PMID 30463901]; PPIL1 (BioGRID) [PMID 30463901]; PPIP5K2 (BioGRID) [PMID 30463901]; PPME1 (BioGRID) [PMID 30463901]; PPOX (BioGRID) [PMID 30463901]; PPP1CA (BioGRID) [PMID 30463901]; PPP2CA (BioGRID) [PMID 30463901]; PPP4R3B (BioGRID) [PMID 30463901]; PPP6C (BioGRID) [PMID 30463901]; PRDX1 (BioGRID) [PMID 30463901]; PRDX2 (BioGRID) [PMID 30463901]; PRDX4 (BioGRID) [PMID 30463901]; PRDX6 (BioGRID) [PMID 30463901]; PRG2 (BioGRID) [PMID 30463901]; PRKAG1 (BioGRID) [PMID 30463901]; PRKAR2B (BioGRID) [PMID 30463901]; PRKCB (BioGRID) [PMID 30463901]; PRKCQ (BioGRID) [PMID 30463901]; PRKDC (BioGRID) [PMID 30463901]; PRMT1 (BioGRID) [PMID 30463901].
NR2C2 interacts with PRMT3 (BioGRID) [PMID 30463901]; PRMT5 (BioGRID) [PMID 30463901]; PRP4K (BioGRID) [PMID 30463901]; PRPF19 (BioGRID) [PMID 30463901]; PRPF31 (BioGRID) [PMID 30463901]; PRPF38A (BioGRID) [PMID 30463901]; PRPF38B (BioGRID) [PMID 30463901]; PRPF39 (BioGRID) [PMID 30463901]; PRPF4 (BioGRID) [PMID 30463901]; PRPF40A (IntAct/BioGRID) [PMID 26496610, 30463901]; PRPF6 (BioGRID) [PMID 30463901]; PRPF8 (BioGRID) [PMID 30463901]; PRPS1 (BioGRID) [PMID 30463901]; PRPS2 (BioGRID) [PMID 30463901]; PRSS1 (BioGRID) [PMID 30463901]; PSMA4 (BioGRID) [PMID 30463901]; PSMA6 (BioGRID) [PMID 30463901]; PSMA8 (BioGRID) [PMID 30463901]; PSMC1 (BioGRID) [PMID 30463901]; PSMC2 (BioGRID) [PMID 30463901]; PSMC3 (BioGRID) [PMID 30463901]; PSMC4 (BioGRID) [PMID 30463901]; PSMC5 (BioGRID) [PMID 30463901]; PSMC6 (BioGRID) [PMID 30463901]; PSMD12 (BioGRID) [PMID 30463901].
NR2C2 interacts with PSMD14 (BioGRID) [PMID 30463901]; PSMD2 (BioGRID) [PMID 30463901]; PSMD3 (BioGRID) [PMID 30463901]; PSMD7 (BioGRID) [PMID 30463901]; PSPC1 (BioGRID) [PMID 30463901]; PTBP1 (BioGRID) [PMID 30463901]; PTBP3 (BioGRID) [PMID 30463901]; PTCD3 (BioGRID) [PMID 30463901]; PTDSS1 (BioGRID) [PMID 30463901]; PTGES3 (BioGRID) [PMID 30463901]; PTGR3 (BioGRID) [PMID 30463901]; PUF60 (BioGRID) [PMID 30463901]; PUM1 (BioGRID) [PMID 30463901]; PUM2 (BioGRID) [PMID 30463901]; PUS1 (BioGRID) [PMID 30463901]; PWP1 (BioGRID) [PMID 30463901]; PWP2 (BioGRID) [PMID 30463901]; PYCR1 (BioGRID) [PMID 30463901]; PYCR3 (BioGRID) [PMID 30463901]; PYGL (BioGRID) [PMID 30463901]; PYHIN1 (IntAct/BioGRID) [PMID 25665578]; QARS1 (BioGRID) [PMID 30463901]; QNG1 (BioGRID) [PMID 30463901]; RAB10 (BioGRID) [PMID 30463901]; RAB13 (BioGRID) [PMID 30463901].
NR2C2 interacts with RAB14 (BioGRID) [PMID 30463901]; RAB1A (BioGRID) [PMID 30463901]; RAB21 (BioGRID) [PMID 30463901]; RAB2A (BioGRID) [PMID 30463901]; RAB5A (BioGRID) [PMID 30463901]; RAB5C (BioGRID) [PMID 30463901]; RAB6B (BioGRID) [PMID 30463901]; RAB8A (BioGRID) [PMID 30463901]; RABL6 (BioGRID) [PMID 30463901]; RAC1 (BioGRID) [PMID 27026702]; RAC2 (BioGRID) [PMID 30463901]; RACK1 (BioGRID) [PMID 30463901]; RAD21 (BioGRID) [PMID 30463901]; RAE1 (BioGRID) [PMID 30463901]; RALY (BioGRID) [PMID 30463901]; RAN (BioGRID) [PMID 30463901]; RANBP1 (BioGRID) [PMID 30463901]; RANBP2 (BioGRID) [PMID 30463901]; RARA (BioGRID) [PMID 30463901]; RARS1 (BioGRID) [PMID 30463901]; RBBP4 (BioGRID) [PMID 21670149, 30463901]; RBBP6 (BioGRID) [PMID 30463901]; RBBP7 (BioGRID) [PMID 30463901]; RBCK1 (BioGRID) [PMID 17449468]; RBM14 (BioGRID) [PMID 30463901].
NR2C2 interacts with RBM15 (BioGRID) [PMID 30463901]; RBM22 (BioGRID) [PMID 30463901]; RBM25 (BioGRID) [PMID 30463901]; RBM27 (BioGRID) [PMID 30463901]; RBM28 (BioGRID) [PMID 30463901]; RBM34 (BioGRID) [PMID 30463901]; RBM39 (BioGRID) [PMID 30463901]; RBM4 (BioGRID) [PMID 30463901]; RBM8A (BioGRID) [PMID 30463901]; RBMX (BioGRID) [PMID 30463901]; RBMX2 (IntAct/BioGRID) [PMID 26496610, 30463901]; RC3H2 (BioGRID) [PMID 33961781]; RCC1L (BioGRID) [PMID 30463901]; RCL1 (BioGRID) [PMID 30463901]; RDX (BioGRID) [PMID 30463901]; RECQL (BioGRID) [PMID 30463901]; RFC1 (BioGRID) [PMID 30463901]; RFC2 (BioGRID) [PMID 30463901]; RFC5 (BioGRID) [PMID 30463901]; RHEB (BioGRID) [PMID 30463901]; RHOG (BioGRID) [PMID 30463901]; RIOK1 (BioGRID) [PMID 30463901]; RIOK2 (BioGRID) [PMID 30463901]; RNH1 (BioGRID) [PMID 30463901]; RNPS1 (BioGRID) [PMID 30463901].
NR2C2 interacts with RO60 (BioGRID) [PMID 30463901]; RP9 (BioGRID) [PMID 30463901]; RPA1 (BioGRID) [PMID 30463901]; RPA2 (BioGRID) [PMID 30463901]; RPA3 (BioGRID) [PMID 30463901]; RPF2 (BioGRID) [PMID 30463901]; RPL10 (BioGRID) [PMID 30463901]; RPL10A (BioGRID) [PMID 30463901]; RPL11 (BioGRID) [PMID 30463901]; RPL12 (BioGRID) [PMID 30463901]; RPL13 (BioGRID) [PMID 30463901]; RPL13A (BioGRID) [PMID 30463901]; RPL14 (BioGRID) [PMID 30463901]; RPL15 (BioGRID) [PMID 30463901]; RPL17 (BioGRID) [PMID 30463901]; RPL18 (BioGRID) [PMID 30463901]; RPL18A (BioGRID) [PMID 30463901]; RPL19 (BioGRID) [PMID 30463901]; RPL21 (BioGRID) [PMID 30463901]; RPL22 (BioGRID) [PMID 30463901]; RPL22L1 (BioGRID) [PMID 30463901]; RPL23 (BioGRID) [PMID 30463901]; RPL23A (BioGRID) [PMID 30463901]; RPL24 (BioGRID) [PMID 30463901]; RPL26 (BioGRID) [PMID 30463901].
NR2C2 interacts with RPL27 (BioGRID) [PMID 30463901]; RPL27A (BioGRID) [PMID 30463901]; RPL28 (BioGRID) [PMID 30463901]; RPL29 (BioGRID) [PMID 30463901]; RPL3 (BioGRID) [PMID 30463901]; RPL30 (BioGRID) [PMID 30463901]; RPL31 (BioGRID) [PMID 30463901]; RPL32 (BioGRID) [PMID 30463901]; RPL34 (BioGRID) [PMID 30463901]; RPL35 (BioGRID) [PMID 30463901]; RPL35A (BioGRID) [PMID 30463901]; RPL36A (BioGRID) [PMID 30463901]; RPL36AL (BioGRID) [PMID 30463901]; RPL37 (BioGRID) [PMID 30463901]; RPL37A (BioGRID) [PMID 30463901]; RPL38 (BioGRID) [PMID 30463901]; RPL4 (BioGRID) [PMID 30463901]; RPL5 (BioGRID) [PMID 30463901]; RPL6 (BioGRID) [PMID 30463901]; RPL7 (BioGRID) [PMID 30463901]; RPL7A (BioGRID) [PMID 30463901]; RPL7L1 (BioGRID) [PMID 30463901]; RPL8 (BioGRID) [PMID 30463901]; RPL9 (BioGRID) [PMID 30463901]; RPL9P7 (BioGRID) [PMID 30463901].
NR2C2 interacts with RPL9P8 (BioGRID) [PMID 30463901]; RPLP0 (BioGRID) [PMID 30463901]; RPLP1 (BioGRID) [PMID 30463901]; RPLP2 (BioGRID) [PMID 30463901]; RPN1 (BioGRID) [PMID 30463901]; RPN2 (BioGRID) [PMID 30463901]; RPP38 (IntAct/BioGRID) [PMID 26496610]; RPS11 (BioGRID) [PMID 30463901]; RPS12 (BioGRID) [PMID 30463901]; RPS13 (BioGRID) [PMID 30463901]; RPS14 (BioGRID) [PMID 30463901]; RPS15 (BioGRID) [PMID 30463901]; RPS15A (BioGRID) [PMID 30463901]; RPS16 (BioGRID) [PMID 30463901]; RPS18 (BioGRID) [PMID 30463901]; RPS2 (BioGRID) [PMID 30463901]; RPS20 (BioGRID) [PMID 30463901]; RPS23 (BioGRID) [PMID 30463901]; RPS24 (BioGRID) [PMID 30463901]; RPS25 (BioGRID) [PMID 30463901]; RPS26 (BioGRID) [PMID 30463901]; RPS27 (BioGRID) [PMID 30463901]; RPS27A (BioGRID) [PMID 30463901]; RPS27L (BioGRID) [PMID 30463901]; RPS28 (BioGRID) [PMID 30463901].
NR2C2 interacts with RPS3 (BioGRID) [PMID 30463901]; RPS3A (BioGRID) [PMID 30463901]; RPS4X (BioGRID) [PMID 30463901]; RPS4Y1 (BioGRID) [PMID 30463901]; RPS5 (BioGRID) [PMID 30463901]; RPS6 (BioGRID) [PMID 30463901]; RPS6KA3 (BioGRID) [PMID 30463901]; RPS7 (BioGRID) [PMID 30463901]; RPS8 (BioGRID) [PMID 30463901]; RPS9 (BioGRID) [PMID 30463901]; RPSA (BioGRID) [PMID 30463901]; RRBP1 (BioGRID) [PMID 30463901]; RREB1 (BioGRID) [PMID 30463901]; RRP1 (BioGRID) [PMID 30463901]; RRP12 (BioGRID) [PMID 30463901]; RRP15 (BioGRID) [PMID 30463901]; RRP1B (BioGRID) [PMID 30463901]; RRP7A (BioGRID) [PMID 30463901]; RRP9 (BioGRID) [PMID 30463901]; RRS1 (BioGRID) [PMID 30463901]; RSBN1 (BioGRID) [PMID 30463901]; RSBN1L (BioGRID) [PMID 30463901]; RSL1D1 (BioGRID) [PMID 30463901]; RSL24D1 (BioGRID) [PMID 30463901]; RSRC1 (BioGRID) [PMID 30463901].
NR2C2 interacts with RTCB (BioGRID) [PMID 30463901]; RTRAF (BioGRID) [PMID 30463901]; RUVBL1 (BioGRID) [PMID 30463901]; RUVBL2 (BioGRID) [PMID 30463901]; RXRB (BIND/BioGRID/HPRD) [PMID 15604093]; S100A4 (IntAct/BioGRID) [PMID 26496610, 30463901]; S100A6 (BioGRID) [PMID 30463901]; S100B (BioGRID) [PMID 33961781]; SAE1 (BioGRID) [PMID 30463901]; SAFB (BioGRID) [PMID 30463901]; SAFB2 (BioGRID) [PMID 30463901]; SAP130 (BioGRID) [PMID 30463901]; SAP18 (BioGRID) [PMID 30463901]; SAP30BP (BioGRID) [PMID 30463901]; SCAF1 (BioGRID) [PMID 30463901]; SCAF8 (BioGRID) [PMID 30463901]; SCD (BioGRID) [PMID 30463901]; SCFD1 (BioGRID) [PMID 30463901]; SDF2 (BioGRID) [PMID 30463901]; SDHA (BioGRID) [PMID 30463901]; SEC16A (BioGRID) [PMID 30463901]; SEC23B (BioGRID) [PMID 30463901]; SEC24C (BioGRID) [PMID 30463901]; SEC61A1 (BioGRID) [PMID 30463901]; SEC63 (BioGRID) [PMID 30463901].
NR2C2 interacts with SENP3 (BioGRID) [PMID 30463901]; SERPINH1 (BioGRID) [PMID 30463901]; SETD1A (BioGRID) [PMID 30463901]; SETSIP (BioGRID) [PMID 30463901]; SF1 (BioGRID) [PMID 30463901]; SF3A1 (BioGRID) [PMID 30463901]; SF3A2 (BioGRID) [PMID 30463901]; SF3A3 (BioGRID) [PMID 30463901]; SF3B1 (BioGRID) [PMID 30463901]; SF3B2 (BioGRID) [PMID 30463901]; SF3B3 (BioGRID) [PMID 30463901]; SF3B4 (BioGRID) [PMID 30463901]; SF3B5 (BioGRID) [PMID 30463901]; SF3B6 (BioGRID) [PMID 30463901]; SFPQ (BioGRID) [PMID 30463901]; SFXN1 (BioGRID) [PMID 30463901]; SH3RF1 (BioGRID) [PMID 27026702]; SHMT2 (BioGRID) [PMID 30463901]; SKIC2 (BioGRID) [PMID 30463901]; SKIC8 (BioGRID) [PMID 30463901]; SLC16A1 (BioGRID) [PMID 30463901]; SLC1A5 (BioGRID) [PMID 30463901]; SLC25A1 (BioGRID) [PMID 30463901]; SLC25A10 (BioGRID) [PMID 30463901]; SLC25A11 (BioGRID) [PMID 30463901].
NR2C2 interacts with SLC25A12 (BioGRID) [PMID 30463901]; SLC25A13 (BioGRID) [PMID 30463901]; SLC25A15 (BioGRID) [PMID 30463901]; SLC25A21 (BioGRID) [PMID 30463901]; SLC25A3 (BioGRID) [PMID 30463901]; SLC25A32 (BioGRID) [PMID 30463901]; SLC25A4 (BioGRID) [PMID 30463901]; SLC25A5 (BioGRID) [PMID 30463901]; SLC25A6 (BioGRID) [PMID 30463901]; SLC2A1 (BioGRID) [PMID 30463901]; SMARCA2 (BioGRID) [PMID 30463901]; SMARCA4 (BioGRID) [PMID 30463901]; SMARCA5 (BioGRID) [PMID 30463901]; SMARCB1 (BioGRID) [PMID 30463901]; SMARCC1 (IntAct/BioGRID) [PMID 26496610, 30463901]; SMARCD2 (BioGRID) [PMID 30463901]; SMC1A (BioGRID) [PMID 30463901]; SMC2 (BioGRID) [PMID 30463901]; SMC3 (BioGRID) [PMID 30463901]; SMC4 (BioGRID) [PMID 30463901]; SMCHD1 (BioGRID) [PMID 30463901]; SMPD4 (BioGRID) [PMID 30463901]; SND1 (BioGRID) [PMID 30463901]; SNIP1 (BioGRID) [PMID 30463901]; SNRNP200 (BioGRID) [PMID 30463901].
NR2C2 interacts with SNRNP40 (BioGRID) [PMID 30463901, 37689310]; SNRNP70 (BioGRID) [PMID 30463901]; SNRPA (BioGRID) [PMID 30463901]; SNRPA1 (BioGRID) [PMID 30463901]; SNRPB (BioGRID) [PMID 30463901]; SNRPB2 (BioGRID) [PMID 30463901]; SNRPC (BioGRID) [PMID 30463901]; SNRPD1 (BioGRID) [PMID 30463901]; SNRPD2 (BioGRID) [PMID 30463901]; SNRPD3 (BioGRID) [PMID 30463901]; SNRPE (BioGRID) [PMID 30463901]; SNRPF (BioGRID) [PMID 30463901]; SNRPGP15 (BioGRID) [PMID 30463901]; SNU13 (BioGRID) [PMID 30463901]; SNW1 (IntAct/BioGRID) [PMID 20467437, 30463901]; SNX2 (BioGRID) [PMID 30463901]; SNX3 (BioGRID) [PMID 30463901]; SON (BioGRID) [PMID 30463901]; SOX2 (IntAct/BioGRID) [PMID 28794006, 35140242]; SP2 (BioGRID) [PMID 30463901]; SPNS1 (BioGRID) [PMID 30463901]; SPTLC1 (BioGRID) [PMID 30463901]; SREK1 (BioGRID) [PMID 30463901]; SREK1IP1 (BioGRID) [PMID 30463901]; SRP14 (BioGRID) [PMID 30463901].
NR2C2 interacts with SRP68 (BioGRID) [PMID 30463901]; SRP72 (BioGRID) [PMID 30463901]; SRP9 (BioGRID) [PMID 30463901]; SRPK1 (BioGRID) [PMID 30463901]; SRPRA (BioGRID) [PMID 30463901]; SRPRB (BioGRID) [PMID 30463901]; SRRM1 (BioGRID) [PMID 30463901]; SRRM2 (BioGRID) [PMID 30463901]; SRSF1 (BioGRID) [PMID 30463901]; SRSF10 (BioGRID) [PMID 30463901]; SRSF11 (BioGRID) [PMID 30463901]; SRSF2 (BioGRID) [PMID 30463901]; SRSF3 (BioGRID) [PMID 30463901]; SRSF4 (BioGRID) [PMID 30463901]; SRSF6 (BioGRID) [PMID 30463901]; SRSF7 (BioGRID) [PMID 30463901]; SRSF8 (BioGRID) [PMID 30463901]; SRSF9 (BioGRID) [PMID 30463901]; SSB (BioGRID) [PMID 30463901]; SSR3 (BioGRID) [PMID 30463901]; SSR4 (BioGRID) [PMID 30463901]; SSRP1 (BioGRID) [PMID 30463901]; ST13 (BioGRID) [PMID 30463901]; STAT1 (BioGRID) [PMID 30463901]; STAT3 (BioGRID) [PMID 30463901].
NR2C2 interacts with STAT5A (BioGRID) [PMID 30463901]; STAU2 (BioGRID) [PMID 30463901]; STIP1 (BioGRID) [PMID 30463901]; STOM (BioGRID) [PMID 30463901]; STOML2 (BioGRID) [PMID 30463901]; STT3A (BioGRID) [PMID 30463901]; STXBP2 (BioGRID) [PMID 30463901]; SUB1 (BioGRID) [PMID 30463901]; SUCLA2 (BioGRID) [PMID 30463901]; SUCLG1 (BioGRID) [PMID 30463901]; SUCLG2 (BioGRID) [PMID 30463901]; SUMO3 (BioGRID) [PMID 30463901]; SUPT16H (BioGRID) [PMID 30463901]; SURF4 (BioGRID) [PMID 30463901]; SYNCRIP (BioGRID) [PMID 30463901]; TAB1 (BioGRID/HPRD) [PMID 14743216, 22158122]; TAB2 (BioGRID/HPRD) [PMID 14633987, 17626013, 20064081]; TAF10 (BioGRID) [PMID 30463901]; TAF15 (BioGRID) [PMID 30463901]; TAF3 (BioGRID) [PMID 30463901]; TAF4 (BioGRID) [PMID 30463901]; TAF5 (BioGRID) [PMID 30463901]; TAF6 (BioGRID) [PMID 30463901]; TAF9 (BioGRID) [PMID 30463901]; TAF9B (BioGRID) [PMID 30463901].
NR2C2 interacts with TAGLN2 (BioGRID) [PMID 30463901]; TALDO1 (BioGRID) [PMID 30463901]; TAMM41 (BioGRID) [PMID 30463901]; TANC2 (IntAct/BioGRID) [PMID 26496610]; TAOK1 (BioGRID) [PMID 30463901]; TAOK3 (BioGRID) [PMID 30463901]; TARDBP (BioGRID) [PMID 30463901]; TBL3 (BioGRID) [PMID 30463901]; TBPL1 (BioGRID) [PMID 30463901]; TBRG4 (BioGRID) [PMID 30463901]; TCERG1 (BioGRID) [PMID 30463901]; TCOF1 (BioGRID) [PMID 30463901]; TCP1 (BioGRID) [PMID 30463901]; TECR (BioGRID) [PMID 30463901]; TENT2 (BioGRID) [PMID 30463901]; TERT (BioGRID) [PMID 30463901]; TF (BioGRID) [PMID 30463901]; TFIP11 (BioGRID) [PMID 30463901]; TFRC (BioGRID) [PMID 30463901]; TGM2 (BioGRID) [PMID 30463901]; TGOLN2 (BioGRID) [PMID 35696571]; THAP11 (BioGRID) [PMID 30463901]; THOC2 (BioGRID) [PMID 30463901]; THRAP3 (BioGRID) [PMID 30463901]; TIMM23 (BioGRID) [PMID 30463901].
NR2C2 interacts with TIMM44 (BioGRID) [PMID 30463901]; TIMM50 (BioGRID) [PMID 30463901]; TJP2 (BioGRID) [PMID 30463901]; TK1 (BioGRID) [PMID 30463901]; TKT (BioGRID) [PMID 30463901]; TLE3 (BioGRID) [PMID 37689310]; TM9SF3 (BioGRID) [PMID 30463901]; TMED10 (BioGRID) [PMID 30463901]; TMED5 (BioGRID) [PMID 30463901]; TMED9 (BioGRID) [PMID 30463901]; TMEM165 (BioGRID) [PMID 30463901]; TMEM33 (BioGRID) [PMID 30463901]; TMPO (BioGRID) [PMID 30463901]; TMPRSS15 (BioGRID) [PMID 30463901]; TMT1A (BioGRID) [PMID 30463901]; TNPO3 (BioGRID) [PMID 30463901]; TNRC6A (BioGRID) [PMID 30463901]; TOE1 (BioGRID) [PMID 30463901]; TOMM22 (BioGRID) [PMID 30463901]; TOMM40 (BioGRID) [PMID 30463901]; TOP1 (BioGRID) [PMID 30463901]; TOP1MT (BioGRID) [PMID 30463901]; TOP2A (BioGRID) [PMID 30463901]; TOP2B (BioGRID) [PMID 30463901]; TOX4 (BioGRID) [PMID 30463901].
NR2C2 interacts with TP53BP1 (IntAct/BioGRID) [PMID 29656893]; TP53RK (BioGRID) [PMID 30463901]; TPM3 (BioGRID) [PMID 30463901]; TPSAB1 (BioGRID) [PMID 30463901]; TRA2A (BioGRID) [PMID 30463901]; TRA2B (BioGRID) [PMID 30463901]; TRAF2 (HPRD) [PMID 12547194]; TRAF6 (BioGRID) [PMID 14633987, 20064081]; TRAP1 (BioGRID) [PMID 30463901]; TRIM25 (BioGRID) [PMID 29117863]; TRIM28 (BioGRID) [PMID 21670149, 30463901]; TRIM55 (BioGRID) [PMID 31391242]; TRIP12 (BioGRID) [PMID 30463901]; TRIP13 (BioGRID) [PMID 30463901]; TRMT10C (BioGRID) [PMID 30463901]; TRMT112 (BioGRID) [PMID 30463901]; TRMT1L (BioGRID) [PMID 30463901]; TRNT1 (BioGRID) [PMID 30463901]; TSFM (BioGRID) [PMID 30463901]; TSPO (BioGRID) [PMID 30463901]; TSR1 (BioGRID) [PMID 30463901]; TTC27 (BioGRID) [PMID 30463901]; TTF1 (BioGRID) [PMID 30463901]; TTK (BioGRID) [PMID 30463901]; TUBA1A (BioGRID) [PMID 30463901].
NR2C2 interacts with TUBA1C (BioGRID) [PMID 30463901]; TUBA4A (BioGRID) [PMID 30463901]; TUBAL3 (BioGRID) [PMID 30463901]; TUBB (BioGRID) [PMID 30463901]; TUBB2B (BioGRID) [PMID 30463901]; TUBB4B (BioGRID) [PMID 30463901]; TUBB6 (BioGRID) [PMID 30463901]; TUBG1 (BioGRID) [PMID 30463901]; TUFM (BioGRID) [PMID 30463901]; TXNDC9 (BioGRID) [PMID 30463901]; TXNL1 (BioGRID) [PMID 30463901]; TYMS (BioGRID) [PMID 30463901]; U2AF1 (BioGRID) [PMID 30463901]; U2AF2 (BioGRID) [PMID 30463901]; U2SURP (BioGRID) [PMID 30463901]; UBA2 (BioGRID) [PMID 30463901]; UBAP2L (BioGRID) [PMID 30463901]; UBB (IntAct/BioGRID) [PMID 28514442, 33961781]; UBE2D3 (BioGRID) [PMID 30463901]; UBE2E1 (BioGRID) [PMID 30463901]; UBE2M (BioGRID) [PMID 30463901]; UBE2N (BioGRID) [PMID 30463901]; UBE2S (BioGRID) [PMID 30463901]; UBL5 (BioGRID) [PMID 30463901]; UBN1 (BioGRID) [PMID 23602572].
NR2C2 interacts with UBR4 (BioGRID) [PMID 30463901]; UBXN1 (BioGRID) [PMID 30463901]; UFL1 (BioGRID) [PMID 30463901]; UPF1 (BioGRID) [PMID 30463901]; UPF2 (BioGRID) [PMID 30463901]; UQCR10 (BioGRID) [PMID 30463901]; UQCRC2 (BioGRID) [PMID 30463901]; UQCRFS1 (BioGRID) [PMID 30463901]; UQCRFS1P1 (BioGRID) [PMID 30463901]; UQCRQ (BioGRID) [PMID 30463901]; USP16 (BioGRID) [PMID 30463901]; USP24 (BioGRID) [PMID 30463901]; USP42 (BioGRID) [PMID 30463901]; UTP14A (BioGRID) [PMID 30463901]; UTP15 (BioGRID) [PMID 30463901]; UTP18 (BioGRID) [PMID 30463901]; UTP23 (BioGRID) [PMID 30463901]; UTP4 (BioGRID) [PMID 30463901]; UTP6 (BioGRID) [PMID 30463901]; VARS1 (BioGRID) [PMID 30463901]; VDAC2 (BioGRID) [PMID 30463901]; VDAC3 (BioGRID) [PMID 30463901]; VIM (BioGRID) [PMID 30463901]; VKORC1 (BioGRID) [PMID 30463901]; VPS26A (BioGRID) [PMID 30463901].
NR2C2 interacts with VPS52 (BioGRID) [PMID 30463901]; VRK1 (BioGRID) [PMID 30463901]; VRK2 (BioGRID) [PMID 30463901]; VRK3 (BioGRID) [PMID 30463901]; VSX1 (IntAct/BioGRID) [PMID 35140242]; WAPL (BioGRID) [PMID 30463901]; WARS1 (BioGRID) [PMID 30463901]; WASHC5 (BioGRID) [PMID 30463901]; WDR12 (BioGRID) [PMID 30463901]; WDR3 (BioGRID) [PMID 30463901]; WDR36 (BioGRID) [PMID 30463901]; WDR43 (BioGRID) [PMID 30463901]; WDR46 (BioGRID) [PMID 30463901]; WDR5 (BioGRID) [PMID 30463901]; WDR62 (BioGRID) [PMID 27026702]; WDR74 (BioGRID) [PMID 30463901]; WDR75 (BioGRID) [PMID 30463901]; WDR77 (BioGRID) [PMID 30463901]; WDR82 (BioGRID) [PMID 30463901]; WRAP53 (BioGRID) [PMID 30463901]; WRN (BioGRID) [PMID 30463901]; WT1 (BioGRID) [PMID 30463901]; XAB2 (BioGRID) [PMID 30463901]; XCL1 (IntAct) [PMID 33179750]; XCL2 (IntAct) [PMID 33179750].
NR2C2 interacts with XPO5 (BioGRID) [PMID 30463901]; XPOT (BioGRID) [PMID 30463901]; XRCC5 (BioGRID) [PMID 30463901]; XRCC6 (BioGRID) [PMID 30463901, 30585729]; XRN2 (BioGRID) [PMID 30463901]; YARS1 (BioGRID) [PMID 30463901]; YBX1 (BioGRID) [PMID 30463901]; YEATS2 (BioGRID) [PMID 30463901]; YTHDC1 (BioGRID) [PMID 30463901]; YWHAZ (BioGRID) [PMID 30463901]; YY1 (BioGRID) [PMID 30463901]; ZC3H13 (BioGRID) [PMID 30463901]; ZC3HAV1 (BioGRID) [PMID 30463901]; ZCCHC10 (BioGRID) [PMID 30463901]; ZCCHC17 (BioGRID) [PMID 30463901]; ZCCHC3 (BioGRID) [PMID 30463901]; ZMYND8 (BioGRID) [PMID 30463901]; ZNF148 (BioGRID) [PMID 30463901]; ZNF326 (BioGRID) [PMID 30463901]; ZNF512 (BioGRID) [PMID 30463901]; ZNF546 (BioGRID) [PMID 30463901]; ZNF687 (BioGRID) [PMID 30463901].